GO term: phosphoacetylglucosamine mutase activity
Species: Macaca mulatta
Database: Gene Ontology annotations
Description: Catalysis of the reaction: N-acetyl-alpha-D-glucosamine 1-phosphate = N-acetyl-D-glucosamine 6-phosphate.
Identifier: GO:0004610
Parent terms: is a intramolecular phosphotransferase activity
Aspect: molecular function
Evidence codes: IBA biological aspect of ancestor; IEA electronic annotation

Genes annotated directly (1):
- PGM3 (phosphoglucomutase 3): enables, IBA; IEA
